rostromedial tegmental nucleus
Mus musculus, Enrichr library Allen Brain Atlas

Set type: genes expressed above or below the brain average in a brain structure
Resource: http://www.brain-map.org/

Up-regulated or higher (301):
Mfsd2b, Asb6, Serpina11, Fam193a, Tbc1d8b, Spp1, Slc17a8, Hopx, Ccdc127, Alx3, Igfbp5, Deptor, C11ORF88, Ascl2, Dcc, Pcbp3, Clca2, Tex11, Cxcl12, Carmil2, Fstl1, Id3, Mrpl13, Itgb3bp, Slc22a3,
OR13C8, Rnf152, Fam8a1, Hes7, Rtn4ip1, Thumpd2, C14ORF166, Rabepk, Dcdc2a, Epcam, Zranb1, Bcan, Ninj2, Aldh16a1, Slc27a4, Ikzf1, Ldb2, Tfpi, Gls, Prdm9, Wfdc1, Pdgfrl, Slc25a43, Htr1a, Tmed4,
Cstb, Rfx7, Crhr1, Or4q3, Ghrl, Pdcd6, Fgfr1, Chrna5, Rgn, Klhdc8a, Pou2af3, P2rx2, TAS2R7, Ropn1l, Zhx1, Wnt3, Rpgrip1l, Agmo, Gmps, Tmlhe, CSHL1, Pax3, Adh4, Polk, Stk3,
Nt5c2, Anln, Tln1, Sh2d7, Twist2, Ubash3b, Akr1b1, Nupr1, Tssk4, Slc7a11, Pdlim2, Bckdhb, Aldoc, Mlana, Cryba2, Eral1, Nup210, Acrbp, Gnat2, Zkscan17, Elmo1, Emd, Mapk13, Adamts2, Vwf,
Grhl2, Ppp1r3d, Kmt5c, Wtip, Sema3e, Chaf1b, Cish, Golga5, Hsd17b7, Pax7, Tm4sf20, Wwp2, Grtp1, Atm, Ube2j1, Sptlc3, Syt9, St3gal3, Snx6, Col12a1, Gabra6, Zdhhc5, Slc25a13, Mcm3, Fgd5,
C6ORF203, Gfap, Apba1, Hlx, Rnf115, Cdca7, Dnajc15, Serpina5, Or6n1, Slc2a2, Cnr2, Utf1, Aurka, Macroh2a2, Slitrk6, Daam2, Vpreb3, Itgb5, Rps7, Pex14, Tmem168, Cog5, Rag2, Pelo, Grn,
Slc6a4, Bard1, Lrsam1, Aldh1a1, Rara, Elf4, Pcmtd1, Dnlz, Insl6, Thtpa, Colgalt1, Med8, Plek2, Fan1, Fcer1g, Scarb1, Pakap, Plb1, Atg9b, Adss1, Sipa1l2, Ints8, Slc30a1, Vps18, Fcf1,
Tmem184b, Csdc2, Scnn1g, Lipt1, Mrap2, Pde3a, Vsnl1, Fign, Tph2, Slco3a1, Xcl1, Crb1, Allc, Spata7, Atp6v1b2, Fam163a, Auh, Smoc1, Ankrd24, C19ORF44, Pam16, Hectd2, P2ry13, Ephb3, Anxa4,
Snrpd2, Cotl1, Ap2m1, Dnajc1, Nmral1, Eif2b3, Ndufs1, Art5, Snx5, Raf1, Mcrip1, Ywhaq, Rhoc, Mns1, Prkn, C1qtnf6, Cacybp, Clec12a, Pnma5, Gtf3c2, Ldlrap1, Myom3, Brwd1, Antkmt, Elf2,
Slc16a12, Crebzf, C17ORF98, Ppp4r1, Cdh23, Ap3b1, Sdcbp, Rassf1, Pik3r4, Ankrd52, Plch1, Cacng1, Ifi35, Ubl5, Calr3, Ier3ip1, Ppm1a, Ccnh, Pld2, Tshz2, Slc12a3, Sox5, L1cam, Rab30, Egflam,
Phkb, Zfp521, Akap8, Bet1, Slc6a3, Alms1, Tpmt, Get1, Ppp1r3a, Eef1d, Eif4a3, Vapb, Grik1, Osbpl5, NAT6, Ints3, Ptger4, Rorc, Srbd1, Rassf8, Nme5, Mgat5, Lmf1, Nr1h4, Ddc,
Trappc5, Gpr22, Dennd5a, Irx1, Srgap3, Iqcj, Rpl37, Usp48, Slc7a5, Reg3g, Fig4, Nsun6, Lynx1, Stard10, Optn, Tor1aip2, St6galnac4, Galm, Glrb, Blvra, B3gat3, Ebi3, Dph2, Itgb6, Pkd1l2,
Irx2

Down-regulated or lower (300):
Aasdh, Acox2, Acss1, Adam2, Adam21, Adgrf4, Adipor1, Afg2a, Aloxe3, Ambra1, Ankrd26, Ankrd45, Anks1, Ap1s2, Apoa1, Apoh, Arb2a, Por, Arsj, Atp6v1g3, Atp9a, Atxn3, Babam2, Bag4, Bmper,
C11ORF63, C11ORF68, C11ORF94, C16ORF74, C1ORF146, C1ORF210, C1ORF234, C1qtnf5, C2ORF54, C2ORF80, C4ORF47, C6ORF163, C7ORF55, Calb1, Calhm6, Camk1, Capn13, Carf, Ccdc12, Ccdc60, Ccdc73, Ccdc80, Cdc40, Cdh17, Cdhr5,
Cdk8, Cdkl3, Cdx1, Cenpk, Cep192, Cep57, Cib1, Clip1, Cndp2, Cnot2, Cnot6, Cntrob, Cpa2, Crls1, Crtc1, Csad, Cse1l, Cwc27, Dars2, DAZ2, Dcun1d3, Ddx28, Ddx46, Ddx59, Dnaaf19,
Dnajc14, Dnajc28, Drc5, Duox1, Dytn, Dzip1l, Eif2a, Erich6b, Etv1, Exoc3l, Eya2, F2rl3, Fam161a, Fam185a, Fbxl14, Fbxl20, Fbxw10, Fcer1a, Fcgbp, Fcna, Fcrl1, Fzd1, Galk2, Gapdhs, Gbgt1,
Gemin8, Git1, Gkn1, Gkn2, Glmn, Gnrh1, Gpbp1, Gpn1, Gpr63, Harbi1, Hdac9, Heatr3, Hexd, Hhipl1, Hnrnpa2b1, Hpd, Hpgds, Hrh3, Htr7, Hus1b, Ighmbp2, Igsf6, Insm1, Irak3, Iws1,
Jph1, Kcnk2, Kcnk5, Rbp2, Kif26a, Klk8, Klrg2, Krt36, Krt75, Krt80, Lpcat2, Lrp12, Lyar, Lypd6, Mapk15, Mboat2, Mcl1, Mecom, Med9, MGC50722, Mid1, Mmp10, Mmp13, Mnat1, Mocs3,
Mrpl52, Msc, Msrb3, Mtdh, Mtif3, Mtr, Naaa, Nat10, Neil2, Nek3, Nfkbiz, Nkapl, Noc4l, Nog, Nudt13, Odad2, Or5ar1, Ormdl2, Ostn, Parp2, Pask, Pcdha12, Pcdhga5, Pcgf5, Pds5b,
Pdzd8, Pebp4, Pfkfb4, Pgm5, Phactr2, Phf13, Phip, Piga, Pkib, Pkp2, Plekha4, Pmel, Pmpca, Pnck, Poldip3, Polr2e, Ppp1r3g, Pramel13, Prr15, Pyroxd2, Qtrt1, Rab38, Rab39b, Rad54l2, Rapgef3,
Rbm28, Rbm41, Rbm44, Rdm1, Rev1, Rnf146, Ro60, Rrp1b, S100a13, S100a14, Sack1a, Sap30l, Saxo2, Scamp2, Scamp4, Scube2, Sephs2, Septin12, Sertad1, Sf3b5, Sh3tc2, Shld2, Ska1, Slc12a9, Slc15a5,
Slc25a14, Gda, Slc25a16, Slc39a2, Slco5a1, Smad2, Snip1, Sowahd, Spats2l, Spin4, Sra1, Srsf7, Srsf9, Ssh1, Ssx2ip, Stag3, Stk35, Tacc3, Taf1c, Tas2r131, Tctn2, Tekt5, Terf2, Thbs1, Tlr3, Tmed7,
Tmem102, Tmem71, Tmem86a, Tmem8b, Tnfaip8l2, Tnfrsf1a, Tnxb, Trim38, Trim45, Trim65, Trpa1, Tsnaxip1, Tuft1, Tut4, Twf1, Ube3d, Unc13d, Upk2, Usp13, Usp44, Vasn, Vegfc, Vmo1, Vrk1, Vwc2,
Wars2, Wdr35, Wwc2, Yipf6, Zbtb33, Zbtb8a, Zfp287, Zfp319, Zfp322a, Zfp335, Zfp507, Zfp512b, Zfp580, Zfp775, Zfp82, Zfp92, Zgpat, Zic3, Zmynd10, ZNF416, ZNF502, ZNF646, Zpbp, Sp2
